Kinase: CDK16 (cyclin dependent kinase 16)
Species: Homo sapiens
Database: KEA3, GTEx.coexp library
Content: genes co-expressed with the kinase across GTEx samples

Co-expressed genes (300):
OIP5-AS1 ADAM11 SLC8A2 RPS6KL1 IGLON5 VPS53 SNRNP25 KCNA1 RPAP2 IGDCC3 GABRB2 DVL1 RAC3 CECR2 KCNJ9 XTBD1 ELAVL3 PAK5 TMEM151B IQSEC3 NDRG3 TMEM178A C3orf18 ADGRL1 RASGRF1
BRICD5 UNC5A ANK1 TTC9B YPEL4 AGAP2 NOS1AP APBB1 GPI TMEM145 NEUROD2 MYPOP DOC2A ATP1A3 CAMTA2 ERAL1 PGP C6orf136 KCTD8 MAP3K9 AP3B2 ZFYVE28 BEGAIN ATP2B2 SPHKAP
CBLN1 OPCML ANK3 FAM78B VSX1 VN1R1 ANK2 NMNAT2 TMEM229B IDI2-AS1 DPF3 LINC02693 RHBDL1 RIMS1 SBK1 ABHD14A STRC CKMT1B DNM1 AMIGO1 ARK2C HPCAL1 SRRM4 ST8SIA5 TMEM132E
SNHG33 ALS2 TDRKH-AS1 FRS3 GPR162 SLC6A7 PPP1R3F ATP6V0A1 SEMA6C CEND1 STXBP5L GGT7 KLC2 ZBTB18 KCNK9 ANKRD13B MAPT TTC7B PCDHGC4 ENO2 RNF112 NDUFS7 BEND6 RBFOX3 RAB15
APBA2 KIF1B MAPK8IP3 PTPN4 KCNT1 SLC17A7 FAM131C FGF17 NEURL4 DIRAS1 ABCG4 MADD RTN4R DISP2 IQSEC2 AKAIN1 CAMK2B CACNG2 NEURL1 GABRD TMEM161B-DT PSD3 SV2B TMEM266 CALM1
PRR36 LINC01963 MAST1 BSN MLST8 ATP2B3 USP22 KIAA0513 NKAIN1 KCNQ2 FAM171A2 NDRG4 CRTC1 ARHGDIG FXR2 HOMER1 CPEB3 ACAP3 ASIC3 SMIM13 SCN1B GPR137C SNAP25 VWC2 ATP6V1G2
TLE5 STH SNCB POLR3F GRIA4 XKR7 MEGF11 TUBB4A PCLO MAPK9 SCN2A POLB CAMKK2 SCRT2 GRM4 SYNGR1 SPTBN4 UNC80 GPRIN1 RNPS1 STX1B TRIM9 CCDC177 NREP LCMT1
MYT1 SYT3 MICAL2 NPTX1 DAGLA NF2 UBAP1L UBE2O ADAM22 CACNA1A UNC13C IRGQ MMP24 MAPRE3 ZIC5 KNDC1 CACNA1B PPIP5K1 SRGAP3 MIR600HG BARHL2 MIR124-1HG PKNOX2 LSM14B NDUFA10
KCTD2 B4GALNT1 HECW1 CDH22 GABRA1 CPNE9 RBFOX1 ACTL6B FSD1 GOLGA7B SH3GL2 FAM241B KCNJ12 KCNA2 CA10 PDZD4 RIT2 GNG13 ADD2 GRIN2C STXBP1 CDH15 GABBR2 APOO HTR5A
PRKCZ KPTN GRIK2 PGBD5 NRXN2 UBE2QL1 DGCR5 ZC3H8 KLHL3 TBC1D24 BCL7A PCBP4 POMGNT2 SCN2B SPTB KRTAP5-AS1 KCNK1 TRIM46 EIF4E1B EN2 SRRM3 IGSF21 DIRAS2 MCF2L EEF1A2
FKBP3 NDUFA6-DT MAPK8IP2 PPFIA4 FBXO44 KCNAB3 SLC12A5 ATXN7L2 CLCN4 PTPRR AAK1 KLC1 CLVS2 FAM131B DCUN1D2 FGF9 PRRT2 KCNC1 PDK2 ABLIM1 TUBA8 AMER3 FNDC5 TRIM67 DBNDD1
SPOCK2 SCAMP5 CDH18 CPLX2 LINC02552 GALNT9 RNF157 RABL6 PTGES2 PANX2 PPP2R5B LZTS3 KCNJ3 CDH10 MED9 CALN1 DGCR6 CAMSAP1 MIR9-3HG SAMD14 GDAP1L1 ADCY1 GRM1 PAX6 SNAP91
